# siRNA-mediated gene silencing by mRNA destabilization

Organism: Caenorhabditis elegans
Source: Gene Ontology annotations
Aspect: biological process
Evidence codes: IDA direct assay

An siRNA-mediated post-transcriptional gene silencing pathway in which small interfering RNAs (siRNAs) direct the cleavage of target mRNAs. Once incorporated into a RNA-induced silencing complex (RISC), an siRNA will typically direct cleavage by base pairing with perfect or near-perfect complementarity to the target mRNA.

Genes annotated directly (2):
- alg-1 (Protein argonaute-1): involved in, IDA PMID:24763381
- csr-1 (Piwi domain-containing protein): involved in, IDA PMID:18007599

Identifier: GO:0090625
Synonyms: mRNA cleavage involved in gene silencing by siRNA; mRNA destabilization-mediated gene silencing by siRNA
Parent terms: is a mRNA destabilization; is a siRNA-mediated post-transcriptional gene silencing
